# primary ovarian insufficiency 7

Organism: Mus musculus
Source: Alliance of Genome Resources disease annotations
Evidence codes: IEA electronic annotation

A primary ovarian insufficiency that has material basis in heterozygous mutation in the NR5A1 gene on chromosome 9q33.

Associated genes (1):
- Nr5a1 (nuclear receptor subfamily 5, group A, member 1): implicated via orthology, IEA based on NR5A1 (Hsa)

Identifier: DOID:0080864
Synonyms: POF7; premature ovarian failure 7
Parent terms: is a autosomal dominant disease; is a primary ovarian insufficiency
